# UC-9 iModulon

Organism: Escherichia coli K-12 MG1655
Source: iModulonDB, dataset precise1k
Method: independent component analysis of an RNA expression compendium
Expression variance explained: 0.13%

Member genes:
- fur (b0683): DNA-binding transcriptional dual regulator Fur [Transcription]
- rspB (b1580): putative zinc-binding dehydrogenase RspB [Energy production and conversion]
- rspA (b1581): mandelate racemase/muconate lactonizing enzyme family protein RspA [Cell wall/membrane/envelope biogenesis]
- yeiQ (b2172): putative dehydrogenase, NAD-dependent [Carbohydrate transport and metabolism]
- uxaA (b3091): D-altronate dehydratase [Carbohydrate transport and metabolism]
- uxaC (b3092): D-glucoronate/D-galacturonate isomerase [Carbohydrate transport and metabolism]
- ibpB (b3686): small heat shock protein IbpB [Post-translational modification, protein turnover,and chaperones]
- rhaS (b3905): DNA-binding transcriptional activator RhaS [Transcription]
- malE (b4034): maltose ABC transporter periplasmic binding protein [Inorganic ion transport and metabolism]
- uxuA (b4322): D-mannonate dehydratase [Carbohydrate transport and metabolism]

Function: Unknown
Category: Uncharacterized
